Phenotype: salt-sensitive hypertension
Species: Mus musculus
Database: Mouse Genome Informatics, Mammalian Phenotype annotations of single-gene genotypes
Description: sustained high blood pressure that is maintained with a normal or increase in the amount of salt consumed in the diet; blood pressure may return to normotensive with a low salt diet
Identifier: MP:0004217
Synonyms: salt-induced hypertension
Parent terms: is a hypertension

Genes whose perturbation gives this phenotype (9):
- Corin (corin, serine peptidase): Corin<tm1Qwu>/Corin<tm1Qwu> PMID:15637153
- Cyp2c23 (cytochrome P450, family 2, subfamily c, polypeptide 23): Cyp2c23<Gt(OST85045)Lex>/Cyp2c23<Gt(OST85045)Lex> PMID:22184322
- Cyp4a10 (cytochrome P450, family 4, subfamily a, polypeptide 10): Cyp4a10<tm1Jhc>/Cyp4a10<tm1Jhc> PMID:16691295
- Gata5 (GATA binding protein 5): Gata5<tm1.2Nemr>/Gata5<tm1.2Nemr> PMID:26617239
- Klhl3 (kelch-like 3): Klhl3<tm1.1Esoh>/Klhl3<tm1.1Esoh> PMID:24821705; Klhl3<tm1.1Esoh>/Klhl3<+> PMID:24821705; Klhl3<tm2.1Esoh>/Klhl3<tm2.1Esoh> PMID:28052936
- Map3k15 (mitogen-activated protein kinase kinase kinase 15): Map3k15<tm1Hijo>/Y PMID:23250415
- Nedd4l (neural precursor cell expressed, developmentally down-regulated gene 4-like): Nedd4l<tm1.2Blyg>/Nedd4l<tm1.2Blyg> PMID:18524855
- Nppa (natriuretic peptide type A): Nppa<tm1Unc>/Nppa<tm1Unc> PMID:10484477; Nppa<tm1Unc>/Nppa<+> PMID:7839143
- Scnn1b (sodium channel, nonvoltage-gated 1 beta): Scnn1b<tm1.1Ipt>/Scnn1b<tm1.1Ipt> PMID:10589691
